# Ossification of Posterior Longitudinal Ligament

Organism: Rattus norvegicus
Source: Rat Genome Database disease ontology annotations
Evidence codes: ISO sequence orthology

A calcification of the posterior longitudinal ligament of the spinal column, usually at the level of the cervical spine. It is often associated with anterior ankylosing hyperostosis.

Genes annotated directly (1):
- Enpp1 (ectonucleotide pyrophosphatase/phosphodiesterase 1): ISO PMID:10453738

Further genes annotated to more specific terms (1):
- Bmp4 (bone morphogenetic protein 4)

Identifier: DOID:9003781
Synonyms: Calcification of Posterior Longitudinal Ligament; Posterior Longitudinal Ligament Calcification; Posterior Longitudinal Ligament Ossification
Parent terms: is a spinal disease; is a Heterotopic Ossification
Child terms with annotated genes: ossification of the posterior longitudinal ligament of spine (2)
